Set: DNA helicase activity (GO:0003678)
Species: Danio rerio
Database: FishEnrichr library GO Molecular Function 2018
Set type: genes annotated to a Gene Ontology molecular function

Genes (22):
- dhx9 (DExH-box helicase 9)
- gins4 (GINS complex subunit 4 (Sld5 homolog))
- supv3l1 (SUV3-like helicase)
- blm (BLM RecQ like helicase)
- recql5 (RecQ helicase-like 5)
- rad50 (RAD50 homolog, double strand break repair protein)
- cdc45 (CDC45 cell division cycle 45 homolog (S. cerevisiae))
- ruvbl2 (RuvB-like AAA ATPase 2)
- brip1 (BRCA1 interacting DNA helicase 1)
- ercc3 (ERCC excision repair 3, TFIIH core complex helicase subunit)
- rtel1 (regulator of telomere elongation helicase 1)
- gins1 (GINS complex subunit 1 (Psf1 homolog))
- ercc2 (ERCC excision repair 2, TFIIH core complex helicase subunit)
- recql4 (RecQ helicase-like 4)
- recql (RecQ helicase-like)
- dhx36 (DEAH-box helicase 36)
- wrn (WRN RecQ like helicase)
- gins2 (GINS complex subunit 2)
- ruvbl1 (RuvB-like AAA ATPase 1)
- ddx11 (DEAD/H-box helicase 11)
- nbn (nibrin)
- dhx30 (DExH-box helicase 30)
